# drinking behavior (GO:0042756)

Organism: Homo sapiens
Source: miEAA, GO Annotations indirect mature

microRNAs (136):
hsa-miR-10a-5p, hsa-miR-10b-5p, hsa-miR-1199-5p, hsa-miR-1247-3p, hsa-miR-125b-5p, hsa-miR-1270, hsa-miR-1271-3p, hsa-miR-1285-3p, hsa-miR-1292-3p, hsa-miR-1324, hsa-miR-140-3p, hsa-miR-148a-3p, hsa-miR-148b-3p, hsa-miR-152-3p, hsa-miR-1827, hsa-miR-183-5p, hsa-miR-18b-3p, hsa-miR-196a-3p, hsa-miR-20b-3p, hsa-miR-2114-5p, hsa-miR-224-5p, hsa-miR-2467-5p, hsa-miR-27b-5p, hsa-miR-30b-5p, hsa-miR-30c-5p,
hsa-miR-3127-3p, hsa-miR-3166, hsa-miR-3187-5p, hsa-miR-3188, hsa-miR-339-5p, hsa-miR-33b-3p, hsa-miR-361-3p, hsa-miR-3613-3p, hsa-miR-3622b-5p, hsa-miR-3664-3p, hsa-miR-371a-5p, hsa-miR-371b-5p, hsa-miR-372-5p, hsa-miR-373-5p, hsa-miR-377-5p, hsa-miR-3914, hsa-miR-3975, hsa-miR-4252, hsa-miR-4264, hsa-miR-4286, hsa-miR-4302, hsa-miR-4310, hsa-miR-4316, hsa-miR-4421, hsa-miR-4426,
hsa-miR-4433a-3p, hsa-miR-4474-5p, hsa-miR-4509, hsa-miR-4537, hsa-miR-455-3p, hsa-miR-4647, hsa-miR-4649-3p, hsa-miR-4662a-5p, hsa-miR-4662b, hsa-miR-4668-5p, hsa-miR-4683, hsa-miR-4695-5p, hsa-miR-4713-5p, hsa-miR-4722-5p, hsa-miR-4733-5p, hsa-miR-4768-3p, hsa-miR-4793-3p, hsa-miR-4797-3p, hsa-miR-4797-5p, hsa-miR-485-5p, hsa-miR-5008-5p, hsa-miR-508-5p, hsa-miR-510-3p, hsa-miR-510-5p, hsa-miR-515-3p,
hsa-miR-5189-5p, hsa-miR-5197-5p, hsa-miR-519e-3p, hsa-miR-548aa, hsa-miR-548ap-3p, hsa-miR-548as-3p, hsa-miR-548at-3p, hsa-miR-548ay-3p, hsa-miR-548t-3p, hsa-miR-550a-3-5p, hsa-miR-550a-5p, hsa-miR-556-5p, hsa-miR-5586-3p, hsa-miR-5588-3p, hsa-miR-561-5p, hsa-miR-5690, hsa-miR-5699-3p, hsa-miR-5708, hsa-miR-593-5p, hsa-miR-6086, hsa-miR-6089, hsa-miR-612, hsa-miR-616-5p, hsa-miR-620, hsa-miR-629-3p,
hsa-miR-6499-3p, hsa-miR-6512-3p, hsa-miR-6516-5p, hsa-miR-658, hsa-miR-661, hsa-miR-665, hsa-miR-6715a-3p, hsa-miR-6720-3p, hsa-miR-6720-5p, hsa-miR-6729-3p, hsa-miR-6734-3p, hsa-miR-6746-5p, hsa-miR-6751-3p, hsa-miR-6756-3p, hsa-miR-6771-5p, hsa-miR-6776-3p, hsa-miR-6801-5p, hsa-miR-6807-5p, hsa-miR-6808-5p, hsa-miR-6828-5p, hsa-miR-6830-5p, hsa-miR-6849-3p, hsa-miR-6851-3p, hsa-miR-6860, hsa-miR-6867-3p,
hsa-miR-6884-5p, hsa-miR-6893-5p, hsa-miR-7157-5p, hsa-miR-759, hsa-miR-766-3p, hsa-miR-7703, hsa-miR-7977, hsa-miR-873-5p, hsa-miR-939-3p, hsa-miR-940, hsa-miR-944
